# PMC3068924__F4

Organism: Homo sapiens
Source: Harmonizome dataset PFOCR Pathway Figure Associations 2023
Set type: pathway

CAERUS: Predicting CAncER oUtcomeS Using Relationship between Protein Structural Information, Protein Networks, Gene Expression Data, and Mutation Data (Pathway Figure Optical Character Recognition, )

Genes (15):
CDK2, NRAS, RALA, TFRC, SLA, APC, CCNC, ACTB, PAK2, IDE, JUN, HCK, PC, BRAF, SOST

Study: PMC3068924
Link: https://pfocr.wikipathways.org/figures/PMC3068924__F4.html
